fructose transmembrane transporter activity
Homo sapiens, Gene Ontology annotations

Enables the transfer of fructose from one side of a membrane to the other. Fructose exists in a open chain form or as a ring compound. D-fructose is the sweetest of the sugars and is found free in a large number of fruits and honey.

Identifier: GO:0005353
Synonyms: fructose permease activity; fructose porter activity
Parent terms: is a hexose transmembrane transporter activity
Child terms with annotated genes: fructose:sodium symporter activity (1)
Aspect: molecular function
Evidence codes: IBA biological aspect of ancestor; IDA direct assay; IEA electronic annotation; ISS sequence or structural similarity; TAS traceable author statement

Genes annotated directly (7):
- SLC2A11 (solute carrier family 2 member 11): enables, IDA (occurs in plasma membrane) PMID:17710649
- SLC2A2 (solute carrier family 2 member 2): enables, IDA PMID:23396969; IDA PMID:28083649; IDA (occurs in plasma membrane) PMID:29548810; IDA (occurs in plasma membrane) PMID:8457197
- SLC2A5 (solute carrier family 2 member 5): enables, TAS PMID:1634504; IDA PMID:28083649; IDA PMID:29548810; IDA PMID:8333543; 3 more
- SLC2A6 (solute carrier family 2 member 6): enables, ISS
- SLC2A7 (solute carrier family 2 member 7): enables, IDA PMID:29548810
- SLC2A8 (solute carrier family 2 member 8): enables, ISS; IEA
- SLC2A9 (solute carrier family 2 member 9): enables, IDA (occurs in plasma membrane) PMID:18842065

Shown not to apply (3):
- SLC2A7 : enables, IDA PMID:28083649
- SLC2A3 (solute carrier family 2 member 3): enables, IDA PMID:8457197
- SLC2A9 : enables, IDA PMID:28083649

Further genes annotated to more specific terms (1):
- SLC5A10 (solute carrier family 5 member 10)
